GO0071347 cellular response to interleukin 1
Homo sapiens, miEAA, miRWalk GO mature

microRNAs (59):
- hsa-let-7a-5p
- hsa-let-7b-5p
- hsa-miR-1-3p
- hsa-miR-101-3p
- hsa-miR-106b-3p
- hsa-miR-107
- hsa-miR-124-3p
- hsa-miR-1256
- hsa-miR-125a-5p
- hsa-miR-126-3p
- hsa-miR-130b-3p
- hsa-miR-138-5p
- hsa-miR-145-5p
- hsa-miR-146a-5p
- hsa-miR-146b-5p
- hsa-miR-155-5p
- hsa-miR-15a-5p
- hsa-miR-16-5p
- hsa-miR-17-3p
- hsa-miR-17-5p
- hsa-miR-181a-5p
- hsa-miR-181b-5p
- hsa-miR-18a-5p
- hsa-miR-192-5p
- hsa-miR-196a-5p
- hsa-miR-199a-5p
- hsa-miR-199b-5p
- hsa-miR-204-5p
- hsa-miR-20a-5p
- hsa-miR-20b-5p
- hsa-miR-21-5p
- hsa-miR-210-3p
- hsa-miR-215-5p
- hsa-miR-221-3p
- hsa-miR-222-3p
- hsa-miR-24-3p
- hsa-miR-25-3p
- hsa-miR-26b-5p
- hsa-miR-296-3p
- hsa-miR-30e-5p
- hsa-miR-31-5p
- hsa-miR-320a-3p
- hsa-miR-324-5p
- hsa-miR-335-5p
- hsa-miR-338-3p
- hsa-miR-33a-5p
- hsa-miR-373-3p
- hsa-miR-375-3p
- hsa-miR-378a-5p
- hsa-miR-383-5p
- hsa-miR-424-5p
- hsa-miR-451a
- hsa-miR-519c-3p
- hsa-miR-7-5p
- hsa-miR-9-5p
- hsa-miR-92a-3p
- hsa-miR-93-5p
- hsa-miR-96-5p
- hsa-miR-98-5p
